Phenotype: Hypomelanotic macule
Species: Homo sapiens
Database: Human Phenotype Ontology gene annotations
Description: Hypomelanotic macules ("ash leaf spots") are white or lighter patches of skin that may appear anywhere on the body and are caused by a lack of melanin. White ash leaf-shaped macules are considered to be characteristic of tuberous sclerosis.
Identifier: HP:0009719
Synonyms: Hypomelanotic macules
Parent terms: is a Hypopigmentation of the skin; is a Hypopigmented macule

Genes with this phenotype in their diseases (8):
- TSC1 (TSC complex subunit 1): Tuberous sclerosis complex (ORPHA:805, very frequent); tuberous sclerosis 1 (OMIM:191100, 2/5)
- DNAJC21 (DnaJ heat shock protein family (Hsp40) member C21): bone marrow failure syndrome 3 (OMIM:617052, 1/4)
- POFUT1 (protein O-fucosyltransferase 1): Dowling-Degos disease 2 (OMIM:615327)
- IFNG (interferon gamma): tuberous sclerosis 2 (OMIM:613254, 131/138); Tuberous sclerosis complex (ORPHA:805, very frequent)
- TSC2 (TSC complex subunit 2): tuberous sclerosis 2 (OMIM:613254, 131/138); Tuberous sclerosis complex (ORPHA:805, very frequent)
- SASH1 (SAM and SH3 domain containing 1): pigmentation defects-palmoplantar keratoderma-skin carcinoma syndrome (OMIM:618373, 1/2)
- KRT5 (keratin 5): Epidermolysis bullosa simplex with mottled pigmentation (ORPHA:79397, frequent); Autosomal dominant generalized epidermolysis bullosa simplex, intermediate form (ORPHA:79399, occasional)
- KRT14 (keratin 14): Epidermolysis bullosa simplex with mottled pigmentation (ORPHA:79397, frequent); Autosomal dominant generalized epidermolysis bullosa simplex, intermediate form (ORPHA:79399, occasional)
